Set: holoprosencephaly
Species: Homo sapiens
Database: Harmonizome dataset DISEASES Text-mining Gene-Disease Association Evidence Scores
Description: A congenital nervous system abnormality characterized by failed or incomplete separation of the forebrain early in gestation; it is accompanied by a spectrum of characteristic craniofacial anomalies. (Human Disease Ontology, DOID_4621)
Set type: disease
Association: gene-disease associations from automated text-mining of biomedical literature
Measurement: association by text-mining

Genes (181):
ZIC2, SHH, SIX3, GLI2, TGIF2, CDON, DISP1, TGIF1, TWSG1, GAS1, CHRD, CRIPTO, NODAL, HESX1, LHX3, LHX4, ZIC5, FGF8, PTCH1, SOX3, POU1F1, TBX19, GLI3, DHCR7, SNX6,
PTER, ZIC1, PROP1, EAPP, HTR5A, BMP4, MNX1, OTX2, PWP2, UBTD2, GDF1, FOXG1, FOXH1, SEMA4G, HHIP, TRAPPC10, CFC1, NPAS3, COL26A1, FOXA2, LRP2, GLI1, SMO, SLC25A43, FBXW11,
PRCP, NOG, ZIC3, SOX2, KAZALD1, IFT172, BAGE3, BOC, RAB23, MSX2, PAFAH1B1, SAP18, LSS, TULP3, RALGAPA1, RANBP17, ZBTB14, BARX1, SLC25A5, TGFB1, ADARB1, SIX6, DHH, OTP, EN2,
VAX1, SIX4, RAB10, FKBP8, SIX2, KIF27, ICAM5, NKX2-2, DYNC2H1, WNT1, NEK1, CYP26A1, INHBB, PAX9, KIF7, WNT8B, MTX3, HOXA2, ACVR1C, MARK1, AGO2, L1CAM, LHX2, KLF10, MCM8,
HOXB5, EYA4, SIX1, VIPR2, AKR1D1, CDK5R1, TRPC7, MECOM, NKX2-1, BMPR1A, SIM1, ETV3, PRMT2, DKK1, CFAP410, PITX1, GPC5, MSX1, SMAD2, VANGL2, PFKL, BMPR1B, PITX2, KDM6B, EMX2,
SKI, TAB1, PAX6, FGF1, IHH, SYVN1, BMP5, PCDH11Y, KIF3A, AVP, PARD6A, ACVR1B, SIM2, FLNA, PAX2, STIL, POU3F2, OFD1, CUBN, RELN, SPRY2, PTCH2, WNT3A, AMER1, GHRHR,
PIGN, FNDC3A, HIP1, PCDH11X, TLX3, NR4A3, BMP1, DLX5, SLC19A1, SRY, FGFR1, ACVR2A, EN1, SUFU, CYS1, PCNT, CLPS, NEUROG1, FOXD3, DCX, HHAT, HOXD13, RLBP1, SEPTIN9, CDC42,
RHEB, CDC25B, WNT2, DSPP, NUMB, NRL
